Organism: Homo sapiens
Source: ChEA3 tissue library, liver
Content: genes co-expressed with the factor in samples of this tissue

Co-expressed genes (300):
TCF4, ARIH1, DNAJB6, ZEB2, REL, HIVEP2, RP11-631M6.3, SH2D4B, BLOC1S6, STAB2, NPAP1P6, NFKB1, JMJD1C, STARD9, GOT2P1, DNAJA4, SMG1P1, ANKRD28, RPL3P6, CHORDC1, HSPH1, SMG1P3, HLA-DQA1, AP000769.1, RP4-633H17.2,
ARID1B, ATP5PDP4, SMG1, RP11-39E3.4, TMEM45A, RASGRP3, PLEKHG1, NPM1P24, CNKSR3, PTGIR, PEAK1, AOX2P, RPAP2, KMT2E, PAX5, RAPGEF5, HNRNPH1, STAB1, MDM4, RNF150, CFLAR, GSTO2, MACF1, LRTM1, RP1-34L19.1,
MARK2P6, ZNF462, LRRTM2, MORC4, AGO3, GSTT4, RP11-39E3.5, NONOP2, NOPCHAP1, DNTT, HNRNPA1P54, NABP1, ELK3, FFAR2, RPL21P23, MARK2P17, EFCAB13, NIBAN3, DENND3, MSI2, ENOX1, CEP68, EEF1A1P31, ANKS1B, MIPOL1,
GPR4, MINAR2, SKINT1L, REV3L, RP5-1041C10.3, CELF4, MCTP1, ANKRD36C, MEF2C, KPNA5, DENND4A, SSH1, DPPA4, MARK3P3, FABP5P3, NFKBID, NOTCH4, AICDA, TTC7B, KDM6B, RP1-168P16.3, PDGFA, RP11-43D4.2, MARK2P8, CIITA,
SHISA9, IL3RA, KAT7, CHD2, OR9Q1, HECW2, SFPQ, RP11-403N16.5, CEP295NL, EGFEM1P, LDHAL6CP, RP11-274J7.3, PPIAL4G, ST8SIA1, FAM241A, PTPRE, SSBP2, HSPD1, PDE4B, HERC1, RP11-473P24.2, TTLL5, PTCH2, RAG1, KMT2A,
RGPD1, RBPMS2P1, SPATA31G1, SLC24A1, SLC30A4, GPATCH2L, ARID4B, KMT2C, RSRC2, SMAD2, RPS6KA5, RPL7P7, BCL11A, DCD, SMG1P5, RP11-361M10.3, ABC7-42418200C9.1, ARHGEF7, POU2F1, TRA2A, EXOSC6, TVP23A, NFATC1, PCDH12, FBXO48,
MSI1, PDLIM3, INTU, CCNB3P1, SAG, FLYWCH1P1, RNY4P13, NBPF9, RP11-16E23.4, PCSK7, MBD5, KIAA1328, CCBE1, PPP1R26P1, MPV17L, MS4A2, FOXP1, NUP98, RP11-15G8.1, USP8, SENP7, F2RL3, BTBD18, RP11-709A23.2, DRC8,
TRIM38, ACVR2A, HIVEP1, TTI2, FRK, CTD-2396E7.7, BCL6B, ATP9B, LCN6, SFT2D2, LRRC32, ANKRD36B, FLT4, CFAP69, CCDC171, PDE4D, UBR4, ATRNL1, KLHL6, SRGAP2B, FLT1, PLEKHG2, CCDC144BP, NBPF19, PAN3,
MICA, AOX3P, RP11-27M5.1, RIC8B, DCLK2, ZNF354B, KAT6A, HELB, PINLYP, RPL21P135, AGPAT4, ITGB3BP, DAW1, DGKE, TRA2B, SECISBP2, DCSTAMP, AC109344.1, HTN3, ACSM6, MLANA, CDH4, WDFY4, ZBTB8B, NOS1,
ANKRD36, RUBCNL, THUMPD1, RILPL2, PPP1R16B, CHD1, TBC1D8B, KLLN, TMEM182, STK3, TRIM45, ASTN2, AC073065.3, LRRC10, NBPF10, CD93, ZNF26, LUC7L, IVNS1ABP, UNC80, SHANK3, C2CD3, ASH1L, HTN1, TATDN1P1,
RP11-484L7.1, CFAP107, CRLF2, PGS1, RP11-423E7.1, FMNL3, SHROOM4, NPFFR1, CDH19, USP36, AC013474.4, MAST4, DIPK2B, ALPK1, ITGB3, WDPCP, CYB5R4, P2RX1, SREK1, SKIL, KCNJ14, LCLAT1, CFAP251, ZNF121, EMCN,
RP11-397P13.6, TEX14, SLC8A3, PHACTR1, RP11-123C21.2, MAP4K2, CEP135, TTC28, MYCBP2, AC008686.1, CD37, CD47, POU5F2, AC073410.1, RILPL1, ZNF70P1, RP11-183E9.2, AL023806.1, SPARCL1, BEND4, DNAL1, RFX3, NEGR1, CLN5, PDCL3P5

Transcription factor: EBF1 (EBF transcription factor 1)
